Gene list: Lymphoid leukemia
Species: Homo sapiens
Database: Enrichr library PheWeb 2019
Set type: genes mapped to variants associated with a trait
Resource: http://pheweb.sph.umich.edu/

Genes (17):
- SMOC2 (SPARC related modular calcium binding 2)
- CNOT6 (CCR4-NOT transcription complex subunit 6)
- FNDC10 (fibronectin type III domain containing 10)
- TADA1 (transcriptional adaptor 1)
- RPL10L (ribosomal protein L10 like)
- ILDR2 (immunoglobulin like domain containing receptor 2)
- PELI2 (pellino E3 ubiquitin protein ligase family member 2)
- WWOX (WW domain containing oxidoreductase)
- CENPC (centromere protein C)
- DUSP10 (dual specificity phosphatase 10)
- GTF2I (general transcription factor IIi)
- LINC00908 (long independently transcribed non-coding RNA 908)
- RGS12 (regulator of G protein signaling 12)
- PEPD (peptidase D)
- PARP11 (poly(ADP-ribose) polymerase family member 11)
- MTSS1 (MTSS I-BAR domain containing 1)
- CRISPLD2 (cysteine rich secretory protein LCCL domain containing 2)
